# terminal bulb(WBbt:0003732)

Organism: Caenorhabditis elegans
Source: WormEnrichr library Anatomic Associations WormBase 2018
Set type: genes associated with an anatomical structure

Genes (31):
- catp-6 (Cation-transporting ATPase 13A3;Cation-transporting P-type ATPase N-terminal domain-containing protein;putative cation-transporting ATPase catp-6)
- nfi-1 (Nuclear factor I family protein)
- tth-1 (Thymosin beta)
- ncx-10 (Sodium/calcium exchanger membrane region domain-containing protein)
- mps-4 (MinK-related peptide, potassium channel accessory subunit protein 4)
- gon-14 (HAT C-terminal dimerization domain-containing protein)
- csq-1 (Calsequestrin)
- mkk-4 (MAP kinase kinase mkk-4)
- doxa-1 (Dual oxidase maturation factor 1)
- chup-1 (Cholesterol uptake protein 1)
- mrpl-44 (Large ribosomal subunit protein mL44)
- nhr-117 (Nuclear Hormone Receptor family)
- grl-17 (Ground-like domain-containing protein)
- snpc-1.3 (SNAPc (Small Nuclear RNA Activating Complex) homolog)
- sax-7 (Fibronectin type-III domain-containing protein;Neuroglian)
- mtl-1 (Metallothionein-1)
- grl-9 (Ground-like domain-containing protein)
- nasp-1 (Protein NASP homolog 1)
- inx-11 (Innexin;Innexin-11)
- rab-6.2 (Ras-related protein rab-6.2)
- ent-2 (Equilibrative nucleoside transporter 3)
- ent-1 (Equilibrative nucleoside transporter 3)
- ncx-8 (Sodium/calcium exchanger membrane region domain-containing protein)
- dhs-16 (3beta-hydroxysteroid dehydrogenase dhs-16)
- ncx-2 (Calx-beta domain-containing protein;Sodium/calcium exchanger membrane region domain-containing protein)
- cwn-2 (Protein Wnt-2)
- hyl-2 (Ceramide synthase hyl-2)
- chs-2 (Chitin synthase chs-2;chitin synthase)
- nhr-66 (Nuclear hormone receptor family member nhr-66)
- ubl-5 (Ubiquitin-like protein 5)
- itr-1 (Inositol 1,4,5-trisphosphate receptor itr-1)
